# biotin

Organism: Homo sapiens
Source: Probes & Drugs

Targets (14):
- PCCA (propionyl-CoA carboxylase subunit alpha): cofactor
- RIN1 (Ras and Rab interactor 1): biochemical pActivity 6.28
- LMNA (lamin A/C): biochemical pActivity 8.0
- ACACA (acetyl-CoA carboxylase alpha): cofactor
- PCCB (propionyl-CoA carboxylase subunit beta): cofactor
- PC (pyruvate carboxylase): cofactor
- PKM (pyruvate kinase M1/2): biochemical pActivity 4.4
- MCCC1 (methylcrotonyl-CoA carboxylase subunit 1): cofactor
- MCCC2 (methylcrotonyl-CoA carboxylase subunit 2): cofactor
- ABL1 (ABL proto-oncogene 1, non-receptor tyrosine kinase): biochemical pActivity 6.28
- L3MBTL1 (L3MBTL histone methyl-lysine binding protein 1): biochemical pActivity 6.45
- IDE (insulin degrading enzyme): biochemical pActivity 5.6; cellular pActivity 5.62
- HLCS (holocarboxylase synthetase): substrate
- ACACB (acetyl-CoA carboxylase beta): cofactor
